# spliceosomal snRNP assembly

Organism: Candida dubliniensis CD36
Source: Gene Ontology annotations
Aspect: biological process
Evidence codes: IEA electronic annotation

The aggregation, arrangement and bonding together of one or more snRNA and multiple protein components to form a ribonucleoprotein complex that is involved in formation of the spliceosome.

Genes annotated directly: acts upstream of or within, IEA (5):
CD36_18520 CD36_20690 CD36_52900 CD36_61330 SMD3

Further genes annotated to more specific terms (1):
CD36_20950

Identifier: GO:0000387
Parent terms: is a protein-RNA complex assembly; part of mRNA splicing, via spliceosome
Child terms with annotated genes: spliceosomal tri-snRNP complex assembly (1)
